Organism: Homo sapiens
Source: Harmonizome dataset Pathway Commons Protein-Protein Interactions
Set type: interacting protein
Association: protein-protein associations from low-throughput or high-throughput protein-protein interaction data
Measurement: association by data aggregation

Genes (240):
RPL35, HNRNPK, HTATSF1, ANXA2, LRP11, TRIM28, RPL19, PDE4D, RPL11, EIF3F, RANGAP1, RAC3, PKM, AP2A1, RHOBTB1, GOLGA1, LPAR2, H2AX, ARHGEF11, HSPA1L, TMOD3, H1-2, POLR1C, RHOT1, CLTA,
CPNE1, HSPA5, CDK13, CSNK2A1, AP2A2, ALMS1, LEO1, MYOCD, SPIN3, EIF3B, SF3B1, CAMK2D, SRRM2, RPL36, RHOG, PPIA, MAPK1, POLR1A, EPPK1, ABCA1, PPP2R1A, FLNA, PPP1R12A, TUBA3C, RAB11FIP5,
YWHAB, EIF4B, EEF1A2, UBC, RHOQ, HNRNPD, NPM1, RHOA, RHOF, EIF3A, PAK5, RPL26, PHKA2, CFL1, POLE, ERH, RPL4, CHUK, CSN2, GNA13, CENPF, HNRNPA1, RPL7A, RPL35A, RBM10,
CDK4, RHOV, PABPC1, RHOC, RPL12, RPS19, MYL6, WEE1, CUL3, THRAP3, TRPS1, RPL7, POLE3, VCP, NUCLEOLIN, EIF2AK4, RHOB, EEF1A1, HSP90AB1, ARRB2, XRCC6, CDK7, PLXNB1, EIF3C, RPL31,
DHX15, SPIN1, RPA1, EML3, RPS3, WDR77, NOP56, TUBB4B, CALM1, VPS35, BOLA2, ZRANB2, NSUN2, SAG, TAB1, VIM, YBX1, ALYREF, IGF2BP1, MAP3K14, MAP3K1, EIF3E, BCLAF1, HSPA1B, MOB1A,
DDX3X, CLTB, PPM1A, RHOD, NOP10, HNRNPU, ARHGEF6, PUM2, CDK3, TUBB2A, ACTB, STK38, ACTC1, GAPDH, PRP4K, H2AC21, PIK3C2A, RPS4X, HDAC2, CUL5, EIF3K, RHOU, HNRNPM, FKBP4, ARRB1,
GSN, PRMT5, PPM1B, FLAD1, OSBPL3, LIMD1, RPL18, CDC42, VBP1, NONO, MAP3K7, RPLP2, CD44, MSH2, TCOF1, HSPA8, DGKE, GNA12, DGKZ, IGF1R, KPNB1, EIF3M, CSNK1A1L, HNRNPH1, RPL21,
FOXC1, ARHGAP17, AFDN, SPTAN1, SFPQ, RPL22, H1-1, OSBPL6, LPAR1, SRPK2, RAC2, NOLC1, UBR4, SCYL2, GAK, RHOH, EPB41L3, EIF3D, MYO1C, TUBA4A, UBB, DOHH, HERC2, RAC1, YWHAG,
SNRPD1, RPLP0, RPLP1, TEC, EIF3L, S100A9, RHOJ, SNRPD2, POLR2E, AHCY, RHOT2, RPL30, MYH9, CAPN1, RPS3A, NFAT5, SF3B2, H1-10, RHOBTB2, MCL1, AP2B1, CYLD, ANAPC1, STAT1, TMPO,
BSN, SARS1, ZNRD2, CTNNA1, POLE4, TUBA1C, RPS17, DDX5, HSPA6, AP3B2, PLXNB2, PARP4, NFU1, TUBB3, ARHGAP21

Set: ARHGEF12
Rho guanine nucleotide exchange factor (GEF) 12. Rho GTPases play a fundamental role in numerous cellular processes that are initiated by extracellular stimuli working through G protein-coupled receptors. The encoded protein may form a complex with G proteins and stimulate Rho-dependent signals. This protein has been observed to form a myeloid/lymphoid fusion partner in acute myeloid leukemia. Three transcript variants encoding different isoforms have been found for this gene. [provided by RefSeq, Jul 2014] (NCBI Entrez Gene Database, 23365)
Link: http://www.ncbi.nlm.nih.gov/gene/23365
